Encephalocele
Homo sapiens, Enrichr library Rare Diseases GeneRIF Gene Lists

Set type: genes associated with a disease
Resource: https://www.ncbi.nlm.nih.gov/gene/about-generif

Genes (45):
- VSX1 (visual system homeobox 1)
- EVC2 (EvC ciliary complex subunit 2)
- B9D2 (B9 domain containing 2)
- MKS1 (MKS transition zone complex subunit 1)
- ALX3 (ALX homeobox 3)
- ADAMTS18 (ADAM metallopeptidase with thrombospondin type 1 motif 18)
- RMND5A (required for meiotic nuclear division 5 homolog A)
- CEP290 (centrosomal protein 290)
- ARMC9 (armadillo repeat containing 9)
- EXOC4 (exocyst complex component 4)
- ARL13B (ARF like GTPase 13B)
- TMEM231 (transmembrane protein 231)
- TMEM67 (transmembrane protein 67)
- SHH (sonic hedgehog signaling molecule)
- TCTN1 (tectonic family member 1)
- TGIF1 (TGFB induced factor homeobox 1)
- MICAL3 (microtubule associated monooxygenase, calponin and LIM domain containing 3)
- TP53 (tumor protein p53)
- TMEM107 (transmembrane protein 107)
- ALX4 (ALX homeobox 4)
- LAMC1 (laminin subunit gamma 1)
- MTHFD1 (methylenetetrahydrofolate dehydrogenase, cyclohydrolase and formyltetrahydrofolate synthetase 1)
- COL18A1 (collagen type XVIII alpha 1 chain)
- AHI1 (Abelson helper integration site 1)
- INPP5E (inositol polyphosphate-5-phosphatase E)
- SUFU (SUFU negative regulator of hedgehog signaling)
- CEP55 (centrosomal protein 55)
- TCTN2 (tectonic family member 2)
- ATXN10 (ataxin 10)
- CSPP1 (centrosome and spindle pole associated protein 1)
- LAMB1 (laminin subunit beta 1)
- MTHFR (methylenetetrahydrofolate reductase)
- NID1 (nidogen 1)
- RPGRIP1L (RPGRIP1 like)
- NINL (ninein like)
- FOLH1 (folate hydrolase 1)
- CEP120 (centrosomal protein 120)
- RAB8A (RAB8A, member RAS oncogene family)
- CPLANE1 (ciliogenesis and planar polarity effector complex subunit 1)
- GCKR (glucokinase regulator)
- B9D1 (B9 domain containing 1)
- PTCH1 (patched 1)
- CC2D2A (coiled-coil and C2 domain containing 2A)
- FGFR3 (fibroblast growth factor receptor 3)
- PAX3 (paired box 3)
